Organism: Homo sapiens
Source: Harmonizome dataset PFOCR Pathway Figure Associations 2024
Set type: pathway
Association: protein-pathway associations extracted from figures in published literature
Measurement: association by literature curation

Genes (7):
CBL, EGFR, KIF16B, LRP5, LRP6, PVR, SMO

Set: PMC3181488__F2
Signal-receiving cell–modulation of developmental signalling by intracellular trafficking (Pathway Figure Optical Character Recognition, )
Study: PMC3181488
Link: https://pfocr.wikipathways.org/figures/PMC3181488__F2.html
